Compounds and their targets, DGIdb
Organism: Homo sapiens

DITHIODIMORPHOLINE: AR (DTC)
DIBEKACIN: AR (DTC)
LAUROCAPRAM: AR (DTC)
SECURININE: AR (DTC)
DINITRAMINE: AR (DTC)
VINCLOZOLIN: AR (DTC)
METHYLTHIOURACIL: AR (DTC)
ZINC 03877300: AR (DTC)
DODINE: AR (DTC)
FLUROCHLORIDONE: AR (DTC)
3,3',4',5-TETRACHLOROSALICYLANILIDE: AR (DTC)
PREDNISOLONE HEMISUCCINATE: AR (DTC)
DODECYL GALLATE: AR (DTC)
METILDIGOXIN: AR (DTC)
MENADIONE SODIUM BISULPHITE: AR (DTC)
OXABOLONE CIPIONATE: AR (DTC)
ENDOSULFAN SULFATE: AR (DTC)
RU-56187: AR (DTC)
HOMATROPINE HYDROBROMIDE: AR (DTC)
PIPERONAL: AR (DTC)
ATROPINE METHYLBROMIDE: AR (DTC)
MIRISTALKONIUM CHLORIDE: AR (DTC)
MIRIPIRIUM CHLORIDE: AR (DTC)
TETRAMETHRIN: AR (DTC)
4-CHLOROBENZALDEHYDE: AR (DTC)
4'-DEMETHYLEPIPODOPHYLLOTOXIN: AR (DTC)
NSC-747264: AR (DTC)
LORACARBEF: AR (DTC)
ALLANTOIN: AR (DTC)
ESTRADIOL ENANTHATE: AR (DTC)
AMOROLFINE: AR (DTC)
METHIDATHION: AR (DTC)
3,5-DICHLORO-BENZOIC ACID: AR (DTC)
ALTRENOGEST: AR (DTC)
SCLAREOL: AR (DTC)
TOLYLFLUANID: AR (DTC)
NITROBLUE TETRAZOLIUM CHLORIDE: AR (DTC)
LEMILDIPINE: AR (DTC)
BENORILATE: AR (DTC)
OXYPHENISATIN ACETATE: AR (DTC)
